Organism: Homo sapiens
Source: Probes & Drugs

Targets (14):
- CA14 (carbonic anhydrase 14): inhibitor; biochemical pActivity 4.97
- CA5A (carbonic anhydrase 5A): biochemical pActivity 5.06
- CA12 (carbonic anhydrase 12): inhibitor; biochemical pActivity 5.12
- RORC (RAR related orphan receptor C): biochemical pActivity 4.45
- LMNA (lamin A/C): biochemical pActivity 6.0
- CA5B (carbonic anhydrase 5B): biochemical pActivity 5.15
- CYP3A4 (cytochrome P450 family 3 subfamily A member 4): biochemical pActivity 5.0
- CA2 (carbonic anhydrase 2): inhibitor; biochemical pActivity 5.11
- CA13 (carbonic anhydrase 13): biochemical pActivity 4.2
- CA9 (carbonic anhydrase 9): biochemical pActivity 4.16
- PTGS1 (prostaglandin-endoperoxide synthase 1): inhibitor; biochemical pActivity 4.51
- HSD17B10 (hydroxysteroid 17-beta dehydrogenase 10): biochemical pActivity 4.5
- ALDH1A1 (aldehyde dehydrogenase 1 family member A1): biochemical pActivity 4.35
- TPO (thyroid peroxidase): inhibitor

Compound: RESORCINOL
